# CDK5RAP3

Organism: Homo sapiens
Source: Harmonizome dataset Pathway Commons Protein-Protein Interactions
Set type: interacting protein
Association: protein-protein associations from low-throughput or high-throughput protein-protein interaction data
Measurement: association by data aggregation

CDK5 regulatory subunit associated protein 3. This gene encodes a protein that has been reported to function in signaling pathways governing transcriptional regulation and cell cycle progression. It may play a role in tumorigenesis and metastasis. A pseudogene of this gene is located on the long arm of chromosome 20. Alternative splicing results in multiple transcript variants that encode different isoforms. [provided by RefSeq, May 2013] (NCBI Entrez Gene Database, 80279)

Genes (108):
- ALDH3A2 (aldehyde dehydrogenase 3 family member A2)
- ARL1 (ARF like GTPase 1)
- ARMC10 (armadillo repeat containing 10)
- ATP12A (ATPase H+/K+ transporting non-gastric alpha2 subunit)
- ATP5MF (ATP synthase membrane subunit f)
- BANF1 (barrier to autointegration nuclear assembly factor 1)
- CDH4 (cadherin 4)
- CDK5 (cyclin dependent kinase 5)
- CDK5R1 (cyclin dependent kinase 5 regulatory subunit 1)
- CDK5RAP2 (CDK5 regulatory subunit associated protein 2)
- CDKN2A (cyclin dependent kinase inhibitor 2A)
- CLEC4M (C-type lectin domain family 4 member M)
- CPSF6 (cleavage and polyadenylation specific factor 6)
- CREBBP (CREB binding lysine acetyltransferase)
- CRMP1 (collapsin response mediator protein 1)
- DDRGK1 (DDRGK domain containing 1)
- DHX36 (DEAH-box helicase 36)
- DISC1 (DISC1 scaffold protein)
- DMBT1 (deleted in malignant brain tumors 1)
- DNAJB12 (DnaJ heat shock protein family (Hsp40) member B12)
- EEF1A1 (eukaryotic translation elongation factor 1 alpha 1)
- ESS2 (ess-2 spliceosome associated protein)
- FAAH (fatty acid amide hydrolase)
- FAHD1 (FAH domain containing oxaloacetate decarboxylase 1)
- FAM234A (family with sequence similarity 234 member A)
- FECH (ferrochelatase)
- FLOT2 (flotillin 2)
- FOLH1 (folate hydrolase 1)
- H2AC13 (H2A clustered histone 13)
- HNF4A (hepatocyte nuclear factor 4 alpha)
- HSPA1B (heat shock protein family A (Hsp70) member 1B)
- HSPA4 (heat shock protein family A (Hsp70) member 4)
- HSPA8 (heat shock protein family A (Hsp70) member 8)
- HSPB1 (heat shock protein family B (small) member 1)
- HUWE1 (HECT, UBA and WWE domain containing E3 ubiquitin protein ligase 1)
- IGHA1 (immunoglobulin heavy constant alpha 1)
- IGKC (immunoglobulin kappa constant)
- IMPDH2 (inosine monophosphate dehydrogenase 2)
- INPP5D (inositol polyphosphate-5-phosphatase D)
- IRAG1 (inositol 1,4,5-triphosphate receptor associated 1)
- IRAK2 (interleukin 1 receptor associated kinase 2)
- JUP (junction plakoglobin)
- KBTBD3 (kelch repeat and BTB domain containing 3)
- KHK (ketohexokinase)
- KPNA2 (karyopherin subunit alpha 2)
- KRT10 (keratin 10)
- LAMTOR1 (late endosomal/lysosomal adaptor, MAPK and MTOR activator 1)
- LMNA (lamin A/C)
- LONP1 (lon peptidase 1, mitochondrial)
- LTF (lactotransferrin)
- LYPD6B (LY6/PLAUR domain containing 6B)
- MDM2 (MDM2 proto-oncogene)
- MME (membrane metalloendopeptidase)
- MRPL44 (mitochondrial ribosomal protein L44)
- MRPS25 (mitochondrial ribosomal protein S25)
- MTDH (metadherin)
- MTHFD1 (methylenetetrahydrofolate dehydrogenase, cyclohydrolase and formyltetrahydrofolate synthetase 1)
- MYH9 (myosin heavy chain 9)
- NDUFA10 (NADH:ubiquinone oxidoreductase subunit A10)
- NDUFA9 (NADH:ubiquinone oxidoreductase subunit A9)
- NDUFB4 (NADH:ubiquinone oxidoreductase subunit B4)
- NHERF1 (NHERF family PDZ scaffold protein 1)
- NNT (nicotinamide nucleotide transhydrogenase)
- NOLC1 (nucleolar and coiled-body phosphoprotein 1)
- NPM1 (nucleophosmin 1)
- NUCKS1 (nuclear casein kinase and cyclin dependent kinase substrate 1)
- OPA1 (OPA1 mitochondrial dynamin like GTPase)
- OTUD4 (OTU deubiquitinase 4)
- PCNA (proliferating cell nuclear antigen)
- PDIA5 (protein disulfide isomerase family A member 5)
- PIP4P2 (phosphatidylinositol-4,5-bisphosphate 4-phosphatase 2)
- POTEH (POTE ankyrin domain family member H)
- PRKAB1 (protein kinase AMP-activated non-catalytic subunit beta 1)
- RAP2B (RAP2B, member of RAS oncogene family)
- RBM39 (RNA binding motif protein 39)
- RELA (RELA proto-oncogene, NF-kB subunit)
- RPL10A (ribosomal protein L10a)
- RPL30 (ribosomal protein L30)
- RPL36 (ribosomal protein L36)
- RPS10 (ribosomal protein S10)
- RPS23 (ribosomal protein S23)
- RPS3 (ribosomal protein S3)
- RUVBL1 (RuvB like AAA ATPase 1)
- RUVBL2 (RuvB like AAA ATPase 2)
- SACK1F (scaffolding CK1 anchoring protein F)
- SDF4 (stromal cell derived factor 4)
- SLC16A1 (solute carrier family 16 member 1)
- SMNDC1 (survival motor neuron domain containing 1)
- SRPRB (SRP receptor subunit beta)
- SRSF11 (serine and arginine rich splicing factor 11)
- SSR4 (signal sequence receptor subunit 4)
- TAB1 (TGF-beta activated kinase 1 (MAP3K7) binding protein 1)
- TAX1BP3 (Tax1 binding protein 3)
- TM9SF1 (transmembrane 9 superfamily member 1)
- TMT1A (thiol methyltransferase 1A)
- TNPO1 (transportin 1)
- TUBB8 (tubulin beta 8 class VIII)
- TUBG1 (tubulin gamma 1)
- UBAC2 (UBA domain containing 2)
- UBC (ubiquitin C)
- UFC1 (ubiquitin-fold modifier conjugating enzyme 1)
- UFL1 (UFM1 specific ligase 1)
- UFM1 (ubiquitin fold modifier 1)
- UTRN (utrophin)
- VDAC2 (voltage dependent anion channel 2)
- WWC3 (WWC family member 3)
- XRCC5 (X-ray repair cross complementing 5)
- ZMPSTE24 (zinc metallopeptidase STE24)

Link: http://www.ncbi.nlm.nih.gov/gene/80279
